Organism: Danio rerio
Source: Alliance of Genome Resources disease annotations
Evidence codes: IEA electronic annotation

Associated genes (6):
- becn1 (beclin 1, autophagy related): marker via orthology, IEA based on BECN1 (Hsa)
- cxcl8a (C-X-C motif chemokine ligand 8a): implicated via orthology, IEA based on CXCL8 (Hsa)
- cxcl8b.1 (C-X-C motif chemokine ligand 8b, tandem duplicate 1): implicated via orthology, IEA based on CXCL8 (Hsa)
- cxcl8b.3 (C-X-C motif chemokine ligand 8b, tandem duplicate 3): implicated via orthology, IEA based on CXCL8 (Hsa)
- e2f1 (E2F transcription factor 1): marker via orthology, IEA based on E2F1 (Hsa)
- mmp9 (matrix metallopeptidase 9): marker via orthology, IEA based on MMP9 (Hsa)

Further genes annotated to more specific terms (11):
- ace (angiotensin I converting enzyme (peptidyl-dipeptidase A) 1)
- ccr11.1 (chemokine (C-C motif) receptor 11.1)
- ccr2 (C-C motif chemokine receptor 2)
- cd40 (CD40 molecule, TNF receptor superfamily member 5)
- cd40lg (CD40 ligand)
- nefla (neurofilament light chain a)
- neflb (neurofilament light chain b)
- rfc1 (replication factor C (activator 1) 1)
- s100b (S100 calcium binding protein, beta (neural))
- traf3 (TNF receptor-associated factor 3)
- tyrobp (transmembrane immune signaling adaptor TYROBP)

Disease: viral encephalitis
An encephalitis that involves inflammation of the brain caused by viral infection.
Identifier: DOID:646
Synonyms: epidemic encephalitides; epidemic encephalitis; viral infectious encephalomyelitis
Parent terms: is a Central Nervous System Viral Diseases; is a Infectious Encephalitis
Child terms with annotated genes: progressive multifocal leukoencephalopathy (2); subacute sclerosing panencephalitis (2); Herpes Simplex Encephalitis (1); Arbovirus Encephalitis (6)
